# Squamous cell carcinoma of skin

Organism: Homo sapiens
Source: Enrichr library DisGeNET
Set type: genes associated with a disease
Resource: https://www.disgenet.org

Genes (204):
ACKR3, AGER, AICDA, AIM2, AKR1C3, APRT, AQP3, ARHGAP24, ATF3, BCL2, BCL2L12, BRAF, CADM1, CARD11, CARD14, CCND1, CD200, CD200R1, CD274, CD44, CDC25A, CDC42, CDH13, CDK6, CDKN1A,
CDKN2A, CEP20, CFH, CHL1, CKAP4, CKS1B, COL7A1, CRISP2, CRNKL1, CTNNA1, CXCL12, CYFIP1, DAP, DDB2, DEF8, DLC1, DPH3, EGF, EGFR, EPHA1, EPHB2, ERBB2, ERBIN, ERCC1, ERCC2,
ERCC3, ERCC4, ERCC5, FAP, FAS, FGF10, FHL1, FOXE1, FUT1, FYN, GRHL3, HBEGF, HDAC9, HERC2, HPGDS, HPLH1, HRAS, IL10, IL19, IL24, IL6, INPP5A, IRF4, KLF4, KLKB1,
KNSTRN, KRAS, KRT16, KRT17, KRT72, LGR5, LGR6, LIMK1, LMNA, LPP, LZTS1, MAP3K4, MAP3K9, MAPK1, MC1R, MCL1, MIR135B, MIR143, MIR148A, MIR17HG, MIR20A, MIR21, MIR30A, MIR31, MIR346,
MIR361, MIR424, MIR490, MIR766, MLH1, MMP1, MMP13, MMP7, MRGBP, MSH2, MT-CO2, MTHFR, MYC, NDUFA13, NFKB1, NOTCH1, NR3C1, OCA2, OCLN, PARD3, PCBP1, PCNA, PCSK6, PEBP1, PIK3CA,
PIK3CB, PIK3CD, PIK3CG, PLAT, PLK1, POLH, POLQ, PPARD, PPARG, PRKN, PRSS55, PTCH1, PTGDS, PTGS2, PTPRD, RAB23, RAC1, RAF1, RALY, RASA1, RIPK4, RPE65, RSPO1, S100A4, S100A8,
SCLY, SEC16A, SEM1, SERPINB4, SFRP5, SHH, SIRT1, SIRT6, SLC22A3, SLC45A2, SLCO1B3, SLIT2, SMAD4, SOX2, SPRR1A, SPZ1, SRC, SRCIN1, ST3GAL1, STAT1, STAT2, STAT3, TAL1, TERC, TERT,
TGFB1, THBS1, TINF2, TIPE2, TMC6, TMC8, TNC, TNF, TP53, TP63, TP73, TRIM16, TRIM32, TSC1, TYR, UVRAG, VEGFA, VEGFC, VIM, VSNL1, WHR1, WWOX, XIAP, XPC, XRCC1,
YAP1, YBX1, ZHX2, ZMIZ1
